# GOBP_HOMOLOGOUS_RECOMBINATION

Organism: Homo sapiens
Source: MSigDB 2026.2.Hs, GO biological process

homologous recombination

Members (76):
- ANKLE1 (ankyrin repeat and LEM domain containing 1)
- ANKRD31 (ankyrin repeat domain 31)
- ATM (ATM serine/threonine kinase)
- BARD1 (BRCA1 associated RING domain 1)
- BRCA1 (BRCA1 DNA repair associated)
- BRCA2 (BRCA2 DNA repair associated)
- BRIP1 (BRCA1 interacting DNA helicase 1)
- BRME1 (break repair meiotic recombinase recruitment factor 1)
- C14orf39 (chromosome 14 open reading frame 39)
- C1orf146 (chromosome 1 open reading frame 146)
- CCNB1IP1 (cyclin B1 interacting protein 1)
- CENPS (centromere protein S)
- CENPX (centromere protein X)
- CNTD1 (cyclin N-terminal domain containing 1)
- DMC1 (DNA meiotic recombinase 1)
- EME1 (essential meiotic structure-specific endonuclease 1)
- EME2 (essential meiotic structure-specific endonuclease subunit 2)
- ERCC4 (ERCC excision repair 4, endonuclease catalytic subunit)
- FANCD2 (FA complementation group D2)
- FANCM (FA complementation group M)
- FIGNL1 (fidgetin like 1)
- FIRRM (FIGNL1 interacting regulator of recombination and mitosis)
- HDAC10 (histone deacetylase 10)
- HFM1 (helicase for meiosis 1)
- HSF2BP (heat shock transcription factor 2 binding protein)
- KLHDC3 (kelch domain containing 3)
- M1AP (meiosis 1 associated protein)
- MEIOB (meiosis specific with OB-fold)
- MLH3 (mutL homolog 3)
- MND1 (meiotic nuclear divisions 1)
- MRE11 (MRE11 double strand break repair nuclease)
- MSH4 (mutS homolog 4)
- MSH5 (mutS homolog 5)
- MUS81 (MUS81 structure-specific endonuclease subunit)
- NBN (nibrin)
- NUCKS1 (nuclear casein kinase and cyclin dependent kinase substrate 1)
- PRDM9 (PR/SET domain 9)
- PSMC3IP (PSMC3 interacting protein)
- RAD21 (RAD21 cohesin complex component)
- RAD50 (RAD50 double strand break repair protein)
- RAD51 (RAD51 recombinase)
- RAD51AP1 (RAD51 associated protein 1)
- RAD51B (RAD51 paralog B)
- RAD51C (RAD51 paralog C)
- RAD51D (RAD51 paralog D)
- RAD54B (RAD54 homolog B)
- RAD54L (RAD54 like)
- RBBP8 (RB binding protein 8, endonuclease)
- REC8 (REC8 meiotic cohesin complex component)
- REDIC1 (regulator of DNA class I crossover intermediates 1)
- RMI1 (RecQ mediated genome instability 1)
- RNF212 (ring finger protein 212)
- RNF212B (ring finger protein 212B)
- SFR1 (SWI5 dependent homologous recombination repair protein 1)
- SHOC1 (shortage in chiasmata 1)
- SLX4 (SLX4 structure-specific endonuclease subunit)
- SPIDR (scaffold protein involved in DNA repair)
- SPO11 (SPO11 initiator of meiotic double strand breaks)
- SWI5 (SWI5 homologous recombination repair protein)
- SYCE1 (synaptonemal complex central element protein 1)
- SYCE2 (synaptonemal complex central element protein 2)
- SYCE3 (synaptonemal complex central element protein 3)
- SYCP1 (synaptonemal complex protein 1)
- SYCP2 (synaptonemal complex protein 2)
- SYCP3 (synaptonemal complex protein 3)
- TEX11 (testis expressed 11)
- TEX12 (testis expressed 12)
- TEX19 (testis expressed 19)
- TOP2A (DNA topoisomerase II alpha)
- TOP2B (DNA topoisomerase II beta)
- TOP6BL (TOP6B like initiator of meiotic double strand breaks)
- TOPBP1 (DNA topoisomerase II binding protein 1)
- TRIP13 (thyroid hormone receptor interactor 13)
- UBR2 (ubiquitin protein ligase E3 component n-recognin 2)
- UHRF1 (ubiquitin like with PHD and ring finger domains 1)
- ZSWIM7 (zinc finger SWIM-type containing 7)

Exact source: GO:0035825
